# antigen processing and presentation

Organism: Gallus gallus
Source: Gene Ontology annotations
Aspect: biological process
Evidence codes: IBA biological aspect of ancestor; IEA electronic annotation

The process in which an antigen-presenting cell expresses antigen (peptide or lipid) on its cell surface in association with an MHC protein complex.

Genes annotated directly (2):
- WDFY4 (WDFY family member 4): involved in, IBA
- CD74 (CD74 molecule): involved in, IEA; IBA

Genes annotated directly: involved in, IEA (16):
- A0A8V0X9R3
- RAB35 (RAB35, member RAS oncogene family)
- DMA (major histocompatibility complex B, class II alpha chain DMA)
- RAB8B (RAB8B, member RAS oncogene family)
- RAB34 (RAB34, member RAS oncogene family)
- RAB10 (RAB10, member RAS oncogene family)
- MHCY2B1 (major histocompatibility complex Y, class II beta 1)
- RAB32 (RAB32, member RAS oncogene family)
- P23068
- BLB1 (major histocompatibility complex Y, class II beta BLB1)
- MHCY2B7 (major histocompatibility complex Y, class II beta 7)
- MHCY2B2 (major histocompatibility complex Y, class II beta 2)
- DMB2 (major histocompatibility complex B, class II beta chain DMB2)
- DMB1 (major histocompatibility complex B, class II beta chain DMB1)
- BLB2 (Major histocompatibility complex class II beta chain BLB2, (similar to HLA class II, D beta chain))
- RAB3C (RAB3C, member RAS oncogene family)

Further genes annotated to more specific terms (17):
B2M, CALR, CD1F, CD1G, CTSE1, ERAP1, IDE, LGMN, MARCHF8, MFSD6, PDIA3, PIKFYVE, RFTN1, TAP1, TAP2, TAPBP, TAPBPL

Identifier: GO:0019882
Synonyms: antigen presentation; antigen processing
Parent terms: is a immune system process
Child terms with annotated genes: T cell antigen processing and presentation (1); antigen processing and presentation via MHC class Ib (4); antigen processing and presentation of peptide or polysaccharide antigen via MHC class II (15); antigen processing and presentation of endogenous antigen (6); antigen processing and presentation of exogenous antigen (17); antigen processing and presentation of peptide antigen (24)
